Organism: Candida dubliniensis CD36
Source: Gene Ontology annotations
Aspect: molecular function
Evidence codes: IEA electronic annotation

Genes annotated directly (1):
- LYS22 (Lys22p): enables, IEA

GO term: homocitrate synthase activity
Catalysis of the reaction: 2-oxoglutarate + acetyl-CoA + H2O = CoA + H+ + homocitrate.
Identifier: GO:0004410
Parent terms: is a acyltransferase activity, acyl groups converted into alkyl on transfer
